Term: skeletal muscle
Species: Mus musculus
Database: TISSUES (Jensen lab), knowledge channel; confidence from 1 to 5
Description: A usually voluntary muscle made up of elongated, multinucleated, transversely striated muscle fibers, having principally bony attachments.
Identifier: BTO:0001103
Parent terms: is a muscle; part of vertebrate muscular system; part of skeletal system
Aspect: BrendaTissueOBO

Genes annotated directly: confidence 4, UniProtKB-RC (66):
- Ackr1 (atypical chemokine receptor 1)
- Actn2 (actinin alpha 2)
- Arpc4 (actin related protein 2/3 complex, subunit 4)
- Bin1 (bridging integrator 1)
- Birc2 (baculoviral IAP repeat-containing 2)
- Birc3 (baculoviral IAP repeat-containing 3)
- Capzb (capping actin protein of muscle Z-line subunit beta)
- Casp7 (caspase 7)
- Casq1 (calsequestrin 1)
- Ccnt2 (cyclin T2)
- Coq8a (coenzyme Q8A)
- Dag1 (dystroglycan 1)
- Defb6 (defensin beta 6)
- Dusp13
- Emc7 (ER membrane protein complex subunit 7)
- Enpp2 (ectonucleotide pyrophosphatase/phosphodiesterase 2)
- Fbp2 (fructose bisphosphatase 2)
- Fhl1 (four and a half LIM domains 1)
- Fhl2 (four and a half LIM domains 2)
- Foxk1 (forkhead box K1)
- Gid4 (GID complex subunit 4, VID24 homolog)
- Gyg1 (glycogenin 1)
- Itgb1 (integrin beta 1 (fibronectin receptor beta))
- Itgb1bp2 (integrin beta 1 binding protein 2)
- Jsrp1 (junctional sarcoplasmic reticulum protein 1)
- Kdelr1 (KDEL (Lys-Asp-Glu-Leu) endoplasmic reticulum protein retention receptor 1)
- Kdelr2 (KDEL (Lys-Asp-Glu-Leu) endoplasmic reticulum protein retention receptor 2)
- Lgals1 (lectin, galactose binding, soluble 1)
- Lrrfip1 (leucine rich repeat (in FLII) interacting protein 1)
- Mapk12 (mitogen-activated protein kinase 12)
- Mcpt4 (mast cell protease 4)
- Mustn1 (musculoskeletal, embryonic nuclear protein 1)
- Myf6 (myogenic factor 6)
- Neu2 (neuraminidase 2)
- Neurl1a (neuralized E3 ubiquitin protein ligase 1A)
- Nfat5 (nuclear factor of activated T cells 5)
- Ngf (nerve growth factor)
- Nos1 (nitric oxide synthase 1, neuronal)
- Pank1 (pantothenate kinase 1)
- Pde7a (phosphodiesterase 7A)
- Pdlim3 (PDZ and LIM domain 3)
- Plec (plectin)
- Prkn (parkin RBR E3 ubiquitin protein ligase)
- Psma1 (proteasome subunit alpha 1)
- Pvalb (parvalbumin)
- Rbfox1 (RNA binding protein, fox-1 homolog (C. elegans) 1)
- Rhod (ras homolog family member D)
- Rpp25l (ribonuclease P/MRP 25 subunit-like)
- Rufy1 (RUN and FYVE domain containing 1)
- Selenow (selenoprotein W)
- Sgca (sarcoglycan, alpha (dystrophin-associated glycoprotein))
- Sgcb (sarcoglycan, beta (dystrophin-associated glycoprotein))
- Sgcd (sarcoglycan, delta (dystrophin-associated glycoprotein))
- Sgcg (sarcoglycan, gamma (dystrophin-associated glycoprotein))
- Slc25a5 (solute carrier family 25 (mitochondrial carrier, adenine nucleotide translocator), member 5)
- Slirp (SRA stem-loop interacting RNA binding protein)
- Srl (sarcalumenin)
- Styx (serine/threonine/tyrosine interaction protein)
- Styx-ps (serine/threonine/tyrosine interacting protein, pseudogene)
- Svil (supervillin)
- Synpo (synaptopodin)
- Tnni1 (troponin I, skeletal, slow 1)
- Tuba8 (tubulin, alpha 8)
- Vldlr (very low density lipoprotein receptor)
- Xirp2 (xin actin-binding repeat containing 2)
- Zfp62 (zinc finger protein 62)
